# allergic rhinitis with asthma

Organism: Homo sapiens
Source: DisGeNET, all sources
Class: Disease or Syndrome

Score below 0.1, mostly text-mined (6):
- CTLA4 (cytotoxic T-lymphocyte associated protein 4)
- IL17A (interleukin 17A)
- RNASE3 (ribonuclease A family member 3)
- POSTN (periostin)
- PTPN22 (protein tyrosine phosphatase non-receptor type 22)
- IL17F (interleukin 17F)

UMLS: C1387164
